# negative regulation of transporter activity

Organism: Mus musculus
Source: Gene Ontology annotations
Aspect: biological process
Evidence codes: ISO sequence orthology

Any process that stops or reduces the activity of a transporter.

Genes annotated directly (2):
- Cttnbp2nl (CTTNBP2 N-terminal like): acts upstream of or within, ISO
- Insr (insulin receptor): involved in, ISO

Further genes annotated to more specific terms (37):
- Ank3 (ankyrin 3, epithelial)
- Arln (allregulin)
- Cabp1 (calcium binding protein 1)
- Cacna1f (calcium channel, voltage-dependent, alpha 1F subunit)
- Cacnb3 (calcium channel, voltage-dependent, beta 3 subunit)
- Calm1 (calmodulin 1)
- Calm2 (calmodulin 2)
- Calm3 (calmodulin 3)
- Cbarp (calcium channel, voltage-dependent, beta subunit associated regulatory protein)
- Crbn (cereblon)
- Dysf (dysferlin)
- Erln (endoregulin)
- Fmr1 (fragile X messenger ribonucleoprotein 1)
- Fxyd2 (FXYD domain-containing ion transport regulator 2)
- Gopc (golgi associated PDZ and coiled-coil motif containing)
- Gpr35 (G protein-coupled receptor 35)
- Grk6 (G protein-coupled receptor kinase 6)
- Kcnab1 (potassium voltage-gated channel, shaker-related subfamily, beta member 1)
- Kcne1 (potassium voltage-gated channel, Isk-related subfamily, member 1)
- Kcne2 (potassium voltage-gated channel, Isk-related subfamily, gene 2)
- Kcne3 (potassium voltage-gated channel, Isk-related subfamily, gene 3)
- Kcnq1 (potassium voltage-gated channel, subfamily Q, member 1)
- Kcnrg (potassium channel regulator)
- Map3k7 (mitogen-activated protein kinase kinase kinase 7)
- Mrln (myoregulin)
- Mtnr1b (melatonin receptor 1B)
- Oprl1 (opioid receptor-like 1)
- Park7 (Parkinson disease (autosomal recessive, early onset) 7)
- Pkd2 (polycystin 2, transient receptor potential cation channel)
- Pln (phospholamban)
- Pten (phosphatase and tensin homolog)
- Rgs9 (regulator of G-protein signaling 9)
- Sln (sarcolipin)
- Snx27 (sorting nexin family member 27)
- Tlr9 (toll-like receptor 9)
- Ubqln1 (ubiquilin 1)
- Zfas1 (zinc finger, NFX1-type containing 1, antisense RNA 1)

Identifier: GO:0032410
Synonyms: down regulation of transporter activity; down-regulation of transporter activity; downregulation of transporter activity
Parent terms: is a negative regulation of molecular function; is a negative regulation of transport
Child terms with annotated genes: negative regulation of ion transmembrane transporter activity (37)
